# SOX14 (SRY-box transcription factor 14)

Organism: Homo sapiens
Source: ChEA3 tissue library, innate immunity
Content: genes co-expressed with the factor in samples of this tissue

Co-expressed genes (300):
VDAC1P10, AC009502.1, POLD2P1, TUBB4BP7, NPM1P43, KRT8P10, AC006445.6, EIF5P1, COP1P1, ANP32BP1, ATP5MC2P1, ATP5F1BP1, RPS15AP9, CTD-2538A21.1, SALL4P7, KRT8P51, SETP1, AP000619.6, RP6-29D12.3, POTEKP, RP11-430C1.2, AC000077.2, EIF4A1P6, TUBB8P6, HSPD1P8,
RP11-471G13.2, ACTR3P3, AC099535.4, RPL29P24, RP11-129H15.4, VTI1BP3, OTX2, EIF3LP3, CTB-85P21.1, LA16C-3G11.7, RP11-352B15.5, RPL12P21, GAPDHP37, NPM1P8, KRT8P18, RP11-147K6.2, RPSAP28, HSP90AB6P, AF131215.1, RP11-958J22.2, RP11-615I2.3, PRPF38AP1, RP11-51C14.1, RPL4P3, RPL7P5,
ARL2BPP2, RP5-1158E12.2, RP11-329A14.2, SERBP1P6, RP11-759L5.2, SLC25A5P5, POU5F1P5, CCT4P1, RBMXP1, PKLR, PRR13P4, RP11-214N15.5, RP3-406A7.1, RPL17P51, CHCHD3P1, BMI1P1, RP11-697N18.1, CTD-2122P11.1, ACTBL2, CSNK2A3, UBE2L4, CDV3P1, RP11-204K16.1, EEF1A1P16, RP11-384B12.2,
RP11-574M7.2, RP11-560G2.2, RP11-538P18.1, RP11-344H11.5, RP11-438O11.1, AC011242.5, RIOK3P1, GAPDHP46, RP4-803A2.1, RPSAP31, TGIF1P1, RP5-836E8.1, VDAC1P11, HNRNPH1P3, RP11-343B5.1, AHCYP8, RPS23P7, NAP1L1P2, RP4-785G19.2, COX5BP1, EEF1A1P7, HNRNPA1P18, RP11-543E8.2, MTHFD1P1, RP13-75G22.1,
NPM1P52, RP11-388B24.4, SNRPGP8, ARL6IP1P1, RPL24P4, RP11-672L10.5, CTC-260E6.2, RP11-447H19.1, BTF3L4P3, UBBP4, CCT5P1, AC108039.1, RP11-417L14.1, ANP32BP3, UBBP1, VDAC2P2, RP11-92C4.4, RP11-730G20.2, RP11-307I14.2, RP5-837J1.1, ZFYVE9P1, EEF1A1P17, RPL7AP38, RPL36AP6, AC136616.1,
EEF1B2P2, RP11-313E4.1, RPL21P6, RPL18P13, RP1-101G11.2, RPSAP25, RP1-136J15.5, NUTF2P6, KRT14, RNF19BPY, AC068137.13, RP11-367O10.1, RP1-192P9.1, KRT16P6, SDC4P, RPSAP11, RP11-864N7.2, EIF4BP6, RANP6, CLUHP6, RP11-482L11.1, RP11-37J13.1, RP11-400K9.2, KIF4B, ACTN4P1,
RHBDF1P1, DPP3P1, CH17-53B9.2, RP11-18B16.1, SDAD1P2, RP4-800M22.1, NUCLEOLINP2, HSP90AA5P, EIF1P4, RP6-204F4.2, VTI1BP1, SHC1P1, RP11-558O12.1, RPS4XP6, RPL4P4, AC125238.2, EEF1A1P27, NPM1P49, GAPDHP63, BTF3P7, MYL6P2, RP11-795H16.2, NCOR1P1, RP11-829H16.2, RP3-486I3.4,
PFN1P11, RP11-88E18.1, NUTF2P7, RP11-44N17.1, RP11-241J12.3, CSNK1A1L, HSPD1P2, RP11-567G24.1, ARHGAP42P2, RP11-42O15.2, PA2G4P1, OR8G2P, RAD23BP2, RP11-272G22.2, GAPDHP44, FEN1P1, TUBB2BP1, RPS3AP22, RP11-344L21.1, AC005795.1, CTC-512J14.7, DNAJA1P3, PFN1P1, UBE2NL, SUCLA2P3,
PTP4A1P2, BZW1P1, HNRNPA3P16, FOXN3P1, VDAC1P3, CCNQP3, PCBP2P1, HSP90AA6P, RP11-313I2.6, RPS23P4, GAPDHP29, RP3-514P16.1, AC004899.3, NF1P12, EIF4A1P10, RP11-215P8.1, RPL17P20, RPL34P33, CTC-398G3.2, FXYD6P1, PTPN2P2, OR7E162P, RP3-510O8.3, RP11-416L21.2, RPS15AP25,
RFC3P1, RPS4XP17, PABPC3, SUPT20HL2, RP11-138H8.4, RP11-126D17.1, FGF4, CTB-1I21.2, RP11-28P17.3, ACTBP11, RP11-142L4.3, CTD-2061E19.1, RP11-157J24.1, ATP5PBP7, RP11-543B16.2, HNRNPA3P2, AHCYP5, HNRNPA1L3, RP11-72K17.1, RP11-265G8.3, RP11-512F24.1, ANP32AP1, ELL2P1, VDAC1P2, RPS8P3,
C1QBPP2, RP1-91J24.1, RP1-319M7.2, RP4-791C19.1, TMCO5B, RP11-163G10.2, PTBP1P, LEFTY1, PKMP2, ZNF625-ZNF20, RPL12P4, NECAP1P1, RP11-229A12.2, EIF2S2P3, AC009263.2, TCP1P1, DHX9P1, GAPDHP65, ALDH7A1P3, GLDCP1, SETP2, KCNA4, EEF1A1P15, RP11-328C8.2, RP11-460I13.6,
RPS4XP21, RP11-561N12.1, CARD10, EEF1A1P38, SALL1, SALL4P1, ACTG1P21, RP11-380G5.3, RPL7L1P12, EEF1A1P12, RP11-296A18.5, RP11-692E14.1, PGAM1P2, RP11-305L7.5, RPL5P29, HMGB1P12, TUBBP8, HNRNPA1P46, AC079753.5, PTMAP2, HNRNPUP1, RP11-551G24.2, RP11-572M11.2, HNRNPA1P43, HSPD1P1
